Compounds and their targets, Probes & Drugs
Organism: Homo sapiens
Each line gives the genes, then the name.

NS5B (inhibitor; drug target) -> Adafosbuvir
NS5B (negative allosteric modulator; biochemical pActivity 6.85; drug target) -> LOMIBUVIR
NSD1 (biochemical pActivity 6.47); BLVRB (biochemical pActivity 6.8) -> ERYTHROSINE
NSD1 (inhibitor; covalent) -> PD195241
NSD2 (antagonist; biochemical pActivity 7.04; cellular pActivity 6.6) -> UNC6934
NSD2 (binding agent) -> LLC0424
NSD2 (biochemical pActivity 4.57); NSD3 (biochemical pActivity 4.84); NSD1 (biochemical pActivity 5.24) -> NSD-IN-2
NSD2 (biochemical pActivity 5.09) -> NSD2-PWWP1-IN-3
NSD2 (biochemical pActivity 5.14); CASP6 (biochemical pActivity 6.46); PAX8 (cellular pActivity 5.15) -> PD027612
NSD2 (biochemical pActivity 5.32; cellular pActivity 5.18); NSD3 (biochemical pActivity 7.04) -> MR837
NSD2 (biochemical pActivity 5.52) -> HPi1
NSD2 (biochemical pActivity 5.83) -> PD219480
NSD2 (biochemical pActivity 5.84) -> PD061549
NSD2 (biochemical pActivity 5.92) -> LEM-14
NSD2 (biochemical pActivity 5.96; cellular pActivity 5.62); CRBN (cellular pActivity 5.28) -> MS159
NSD2 (biochemical pActivity 6.19) -> NSD2-PWWP1-IN-1
NSD2 (biochemical pActivity 6.96); NSD3 (biochemical pActivity 6.96) -> NSD2-IN-1
NSD2 (biochemical pActivity 7.62; cellular pActivity 6.46) -> UNC8153
NSD2 (biochemical pActivity 7.77); CARM1 (biochemical pActivity 5.05) -> W4275
NSD2 (biochemical pActivity 8.26) -> KTX-1001
NSD2 (biochemical pActivity 8.26; cellular pActivity 7.57) -> NSD2-IN-5
NSD2 (degrader; biochemical pActivity 7.15) -> UNC8732
NSD3 (antagonist; biochemical pActivity 6.69; cellular pActivity 5.96); NSD2 (biochemical pActivity 6.77; cellular pActivity 4.6); MYC (cellular pActivity 5.0) -> BI-9321
NSD3 (biochemical pActivity 4.22) -> LEM-14-1189
NSD3 (biochemical pActivity 5.7); NSD2 (biochemical pActivity 6.09) -> NSD-IN-3
NSD3 (biochemical pActivity 5.89); VHL (cellular pActivity 5.31) -> MS9715
NSD3 (cellular pActivity 4.6); NSD2 (inhibitor; biochemical pActivity 8.4; cellular pActivity 8.4) -> A1H7Z
NSD3 (cellular pActivity 5.94) -> PROTAC NSD3 degrader-1
NSDHL (binding agent, inhibitor; biochemical pActivity 5.35) -> compound 9 [PMID: 32140747]
NT5E (biochemical pActivity 6.25; cellular pActivity 6.25) -> ZM522
NT5E (biochemical pActivity 6.28) -> MMV665943
NT5E (biochemical pActivity 7.45; cellular pActivity 7.7) -> LY-3475070
NT5E (biochemical pActivity 8.66) -> PSB 12379
NT5E (biochemical pActivity 8.69) -> QUEMLICLUSTAT
NT5E (biochemical pActivity 9.07; cellular pActivity 8.59) -> CD73-IN-4
NT5E (biochemical pActivity 9.66; cellular pActivity 9.35) -> PD157693
NT5E (cellular pActivity 4.66) -> PD246228
NT5E (cellular pActivity 6.49) -> PD059738
NT5E (inhibitor; biochemical pActivity 11.3; cellular pActivity 10.39) -> QUEMLICLUSTAT
NT5E (inhibitor; biochemical pActivity 6.82); ENTPD1 (inhibitor; biochemical pActivity 5.59) -> PSB-0963
